# RXRB

Organism: Homo sapiens
Source: Harmonizome dataset JASPAR Predicted Human Transcription Factor Targets 2025
Set type: transcription factor
Association: target gene-transcription factor associations predicted using known transcription factor binding site motifs
Measurement: association by computational motif search

retinoid X receptor, beta. This gene encodes a member of the retinoid X receptor (RXR) family of nuclear receptors which are involved in mediating the effects of retinoic acid (RA). The encoded protein forms homodimers with the retinoic acid, thyroid hormone, and vitamin D receptors, increasing both DNA binding and transcriptional function on their respective response elements. This gene lies within the major histocompatibility complex (MHC) class II region on chromosome 6. Alternatively spliced transcript variants encoding multiple isoforms have been observed for this gene. [provided by RefSeq, Jul 2012] (NCBI Entrez Gene Database, 6257)

Genes (2500):
SYCE3, H3C7, H4C15, CHMP1A, SPATA33, SLC39A13-AS1, H2AC11, CT45A8, CRELD2, GRK2, POTEB3, ARPIN-AP3S2, FAM25G, CDC42EP5, NLRP4, LEPROT, SNRPD2, MYZAP, GNPDA1, RBM3, S1PR4, P2RY8, TRIM6-TRIM34, FBF1, ALG12,
KCNH8, SPNS1, TBC1D3G, SBNO2, RIBC2, SMC1B, SHOX, PEMT, EMC10, IL25, KRTAP2-3, CLSTN1, DDTL, SPDYE8, FAM174C, RANBP17, NAPSA, CT45A10, AGXT, RGPD3, GALP, PKMYT1, FGF13, TMEM82, TFPI,
CT45A7, SLC38A1, ZNF491, TTLL8, SLC23A1, POLRMT, DUT-AS1, FZD9, CCER2, RNASE1, MRRF, IGFL1, HNRNPCL4, PROC, UNC13D, ALPK3, RPIA, KLC3, RBM18, H2BC4, TMEM259, MRPL4, SYNGAP1, PTBP1, JDP2,
TRPM2, MMAA, TBPL2, GDNF, CPA1, KRTAP2-2, KCNN4, FCMR, SLC35G5, SNRPA, OR56A5, NBPF10, TSPAN32, PRSS56, SLC38A3, IL9R, LHFPL5, S100A9, MAGEA9B, ZNF579, PLAAT4, CPZ, CANT1, FAM221B, HACL2,
TBC1D3I, GOLGA6L7, CYP11B2, PLPPR2, MAGEB2, SLC16A3, CYP3A7-CYP3A51P, CIRBP, EIF2AK3, BICDL2, H3C13, GAST, MED12L, MKNK2, PTPRH, SYCP2, PON3, SULT4A1, DYNC2I1, ZNF676, DHRS7B, LRRC23, UNC45B, SERPINC1, BPIFB2,
IL3RA, PRKCZ, SMIM5, DNMT3L, USHBP1, PLA2G4E, GOLGA2, CA4, TINAGL1, PPP1R14D, ALDH6A1, FUT6, RASSF3, SHPK, DKKL1, IGF2, PRKCA, KRTAP16-1, BGN, ZNF441, SMYD5, BBIP1, STUB1, IER3, OR8G3,
ZNF212, PPP1R12C, CYP11B1, PRICKLE1, MFSD6L, CCR7, MOGAT1, GDF15, TSPY10, ZNF320, TGM6, ZC3H12D, TMEM278, SLC13A4, SDF2L1, INSR, MYBPC3, FSCN1, SPANXA2, PRSS58, MYL11, WDFY1, BFSP2, EGFL7, CLDN19,
RBP7, TEX261, ETFB, FUT3, C5AR1, NADK, CNRIP1, SMOX, CLTRN, FANCD2OS, C1QTNF4, ENY2, XAGE1A, RNASEH1, GCGR, GREP1, TRIM26, CPNE2, SYNE2, CYP27B1, PDE4C, PTGES2, C1QTNF5, SLK, MUC12,
POLR1D, OPN1MW3, ATP5MGL, VMAC, NMRK2, RANBP1, RNASE7, MRPL43, PXDNL, FCN3, LCN12, ZNF679, CORIN, SIGLEC9, TIRAP, CLEC4F, LIME1, SOHLH1, OR4C5, SYNGR4, DUSP22, VDAC2, DYNLT5, SLC25A35, TRIM49D2,
GLRX3, SCGB1C2, C4B, C4A, NFYC, P2RX1, RETN, ECHS1, TPRN, SFTPA2, ERICH4, TAGLN2, TTLL10, OLFM4, CAPZA2, PRKD2, MYCN, MESD, BPIFA3, HOXB1, PADI1, COX17, OGFOD2, TOPBP1, TMPRSS2,
NKX6-1, ARHGAP6, CHRNA6, RPS28, RNASE8, KRTAP19-8, CHI3L2, SDHAF4, MRPL37, KRT36, TEFM, LIN52, P2RX4, NAT14, PGAP1, LDLR, ITGAX, BOLA2B, ACTBL2, TM4SF19, KLHDC9, SLC2A6, ACKR4, NAIP, VPS11,
UXT, GABARAP, CCNE1, SUN2, DNAL4, TMEM89, PNKD, KLK13, MOCOS, SLPI, AGRP, TFPT, USP37, SLC39A9, FKBP2, OGFR, NANOS2, OR1N2, DPP8, NTMT1, POMGNT1, ZMYND12, TEN1, OR11H2, IGLL1,
GUCY2C, KATNA1, KRT4, ZNG1A, GNAT2, CAPN11, CCDC187, EML6, RHOD, CENATAC, ASS1, ITGA2B, SMIM29, DNAJC5, PRAMEF20, HERC3, USP43, SDSL, AREG, PCMTD2, NAGA, SLC5A5, KCNMB3, PIP5KL1, MX2,
MYSM1, SCGB1D1, AKAP17A, UROC1, PTPMT1, CELF1, BRD2, ZNF547, LRRC55, DAZ3, DAZ1, STEAP3, GLT1D1, NUDT1, MRM2, KCNK4, TUSC2, FUNDC1, BIRC7, HLA-DMA, FADS6, ATP6V0E1, C1QTNF1, FCHSD1, ZNF208,
ITPA, SLC9A7, IL17F, VPS72, ARHGAP30, DIDO1, GUCA2A, ERLN, SYT12, NPW, SDCBP2, VCL, IGSF21, CGB5, OR10S1, ARHGEF1, LACRT, PARP16, AFTPH, UAP1L1, ZNF260, FZR1, FYCO1, BEST1, CCDC93,
CST5, CLIC4, RXRA, FOXH1, CCNA2, PKD1L1, POU6F1, SGK3, SYT8, METAP2, MFSD12, PARP12, LYPD8, KCNK7, FAM246C, FAM246B, PUM3, CNIH2, EPX, PPP1R16A, BTBD19, TMPRSS5, SYNPO2L, TTI1, RPRD1B,
HOOK3, CSKMT, SHANK1, DUSP13B, ZNF761, SAA2, IDNK, SELENOO, HNRNPC, TWF2, HDAC6, CTHRC1, PPP1R9B, FAM110D, GID8, EEF1AKMT3, TXNRD1, RBFOX3, BOD1L1, GOLGA8Q, RTF1, ATP5PO, POLR2J3, ZDHHC22, IQCN,
PDCD1, DENND3, CCPG1, PIERCE2, CCRL2, NRP1, TSLIG3A, CTNS, ZNF512B, LDB2, APOA1, GPR151, CMIP, ITPR3, SLC12A5, BAAT, SSH1, OR6M1, PRKG2, OR2AG1, EDEM2, ZNF395, CROCC2, REXO2, DNMT3B,
CIMAP3, ODF1, PARP3, ADAP2, LCN2, PRPH2, MAGEA2B, TLX2, APPL2, AQP12A, PSAPL1, RBM6, SYNDIG1, SCGB1A1, DUSP12, KATNB1, MATN4, ETNPPL, MRPL55, ZNF675, CARM1, LHB, TRPV4, CHAMP1, STX1A,
TBX5, PGAP3, CDH5, SLC22A12, LOXHD1, CHRNG, CHEK2, GOLGA6D, GOLGA6B, ALPP, PHF7, DCST2, DCST1, IGFALS, MTMR4, NDUFA7, TEX44, MYO7B, PITPNM1, GOLGA8R, GOLGA8O, CPNE1, MPP3, OR52I2, TCF23,
GML, CABLES2, GRK7, TBC1D26, EFS, ZNF101, TMOD3, MRGPRX1, GOLGA6L2, PINX1, NHSL3, MAST2, PLEKHA8, PHTF1, MRPL42, ROM1, MED12, ZNF681, GUCA1ANB-GUCA1A, DIRAS1, S100A7, TNFRSF10C, MIOX, EIF3I, KRT84,
LRP5, COX7C, GDPD4, PROP1, DUS1L, MGST2, ARMCX5-GPRASP2, SPON2, GAGE12B, SKI, VPS35L, SSR4, STK4, HLA-DOA, ZFPM1, KCTD11, RRP9, KIAA1671, CDC6, MARVELD1, DCP2, TMED7-TICAM2, LDLRAD4, CEP152, GPRASP2,
NIBAN3, LINC02762, EPHA5, FAM219B, TXNL1, ZNF66, LDHD, ADM, ACTG1, HTR1B, GOLGA6L10, GOLGA8G, SNX6, SNRPF, RBM15, LRP12, TYW1B, TACR1, CSTF1, PTCD1, CCR3, SARS1, HSPE1, THAP5, PNPLA8,
LMAN2, PPFIA3, MIPEP, CCDC42, SSMEM1, CLIC3, RAB3GAP2, SLC11A1, ERH, KCNK16, MCOLN1, IL1RN, PIGR, QARS1, CSF3, ZRSR2, TREML4, TSSK2, EFNA4, EFNA4-EFNA3, GGT5, WDFY2, MUC17, GOLGA8K, KRT79,
EGFLAM, LMTK1, TMEM208, VWA5B2, FA2H, MRPL14, UNC5B, H1-8, FAM90A1, DPEP2, GJB4, OR2T5, ARHGDIG, HSPB2, OBP2B, KLKB1, GRAMD4, MCM7, HID1, DPP7, CCL5, TCF19, CCHCR1, PHLDB3, TCAP,
LANCL3, S100A4, NDUFS3, LZTS1, CGB2, SCN4A, NT5C1A, SLC39A5, VPS28, ACOX1, ZKSCAN2, SIGLEC7, NR1I2, CDK12, APOC2, CFAP73, KRTAP9-7, TCEAL6, NIPAL4, DPH1, FMNL1, OR1A1, RAB11FIP3, SLC48A1, OBSCN,
GMPPB, CSNK1E, MICOS10, BRWD1, SYNDIG1L, EMP3, CD200, MATCAP2, DPEP3, GALNT5, ELP3, TRNT1, MAP4K5, SUMO2, BAG5, PLOD1, ITIH2, NANOS3, ZW10, CD1E, NLRP14, ZNF214, GLT6D1, CENPE, CCDC88B,
TBX10, CCDC144A, LRIF1, AVEN, LRRC10, TSPO2, AMMECR1, GNG5B, ANO9, NOP14, SSTR5, NELFE, SKIC2, GRAMD1A, MAP4K2, MUL1, HSPB8, ZBTB43, ANKRD60, SERP2, TRIM45, MC1R, HSD17B4, KIF17, LGALS7B,
AGAP9, CRYBA2, MRPL11, ATG101, F8A2, SOAT2, F8A1, TMIGD2, KPNB1, GIPC3, TNNI2, SCD, KCTD5, ZNF598, SLC16A11, ODF4, ZNF185, ARK2C, LPIN1, HSD17B10, TMEM210, MMP12, TGM7, PPIL2, ACADS,
ASXL2, TPRX2, KRTAP5-7, TSPAN16, MPZ, ADAT2, PEX3, OSBP2, CA5A, PNPLA3, BRIP1, HEMK1, PPY, CHRNB1, ARHGAP22, ANKRD37, DMBT1, SPACA4, HMBS, PSTPIP2, ABLIM3, CCDC169-SOHLH2, HELZ2, EXOC3L2, ZNF714,
ZNF197, KCNC3, SPATA32, SASS6, ATG2A, SPTBN5, DEF8, KLF18, PCDHGA5, CTSB, DHDH, MAGEB18, PLA2G15, EIF4G1, IFITM1, NHERF2, RAB3A, NIPSNAP3B, KRTAP10-11, ZNF837, TRIM65, MAIP1, MYLK, IRGC, MARS1,
FREY1, BATF2, FAABTP, RIPK2, SNAPC5, CEACAM4, PSMB11, SNED1, QPCTL, FCGBP, CHST12, SDHAF1, ZNF540, TOR1A, CARMIL2, LDOC1, PERM1, SPMAP2, GLS2, TRPT1, KLC4, PSME3, MCAT, MID1IP1, ABHD14A,
SLURP1, SPDEF, RPLP2, NKG7, TRMU, RAB3GAP1, SEPTIN5, PRDX4, ITPK1, CROT, CDK14, TTR, NAA25, ARSD, TSTD1, SEC14L3, KIAA1328, TMEM143, PDK3, RPS15, LGALS14, KCNN1, SLC6A20, QPRT, PIGF,
ZNF211, SBK2, GOLGA8H, GGT6, SEC23A, CCDC12, CCL15, GOLGA8N, NDUFAB1, RSPH3, NR2C1, GOLGA8T, PTDSS2, SPATA31C2, ZNF77, CSNK2A3, TMEM270, MAP3K7, PRDX1, NCAPG2, GABPB2, CACNG6, UCN, SLC4A2, TRIM72,
AWAT1, TCEAL1, ATP6V0C, TAC3, NT5DC1, GIMAP4, WBP1L, OR10K2, CSTB, CCL23, DERL1, ZNF574, PSORS1C2, SP2, PTGES3L-AARSD1, PTGES3L, RUNDC1, KPLCE, GGTLC3, SH2B3, MARK3, BHLHA9, SPINT4, CTDNEP1, KCNC4,
PCCB, LPCAT3, CTSH, OPRM1, FAM234B, PPFIA4, PAQR4, SULT1C4, SLC22A14, CYP2C9, PRODH2, PARVG, ENTPD7, COL1A2, CELF3, PDGFC, CLIP3, CCDC141, PYGO2, GOLGA6A, SERPINB1, SUCLG1, SSTR4, PLIN4, CD79A,
GKAP1, LGALS3, AMT, SPATA45, ADCK2, ATP5ME, SUCLG2, COPS4, ZBED1, DHRSX, PENK, GDPD3, CFAP43, ITGB5, FANCD2, ABCC1, RNF4, HERPUD2, SYS1, SMIM26, EDN3, MBNL2, SMIM22, SEPTIN12, RAB13,
XDH, RNF2, OR10AD1, HOXD4, ACTL6B, SLC38A6, TRMT5, MDFIC, ABHD17C, NOTCH2NLB, CSAG3, ANGPTL8, PRR23D2, WDR83OS, BBX, TM9SF2, KRT7, ID1, RGPD4, TMEM45B, SMIM7, METTL27, RPP21, DUOX2, TSKU,
CCDC66, TRAPPC9, P2RY6, HEATR5B, NAGPA, LIG4, TRIOBP, FAM193B, OR56A4, GPNMB, FUS, BUB1, NSG2, CBLIF, FBXL15, JMY, MAP3K13, ARMC6, BCL2L14, MOGAT2, CD22, INTS7, DTL, MUC5B, PMF1-BGLAP,
NPY4R2, PLXNB3, AURKA, PPARD, PAPPA, KCNK18, NFXL1, ATAT1, FMO4, RNF138, PSMB7, MTMR9, SPRR1A, MAGI1, NCF4, LTB, ACOD1, LTV1, COLEC12, PRKAG1, PLCB2, TBATA, SLC16A13, IREB2, SELENOP,
NSMF, PRKG1, GTF2H4, WNK2, SH2D1B, TRAPPC6A, TGM2, SRRM5, HSPE1-MOB4, NSA2, SLC2A11, ALOX5AP, PPP1R35, FRMD1, C1QTNF9B, POLR2H, GPATCH11, SULT1C3, MAGED4B, B3GLCT, TBC1D21, ATP5MC3, ZBBX, PAIP2B, DNAJB11,
RNF38, VWCE, SLC34A1, MAPKAPK3, SH3RF2, ZFP1, MT1B, TMSB15C, DNAJB9, CCDC185, NKPD1, MAGEE2, UBOX5, RPL39L, OR2W1, IFFO1, PLIN5, GRWD1, ZNF816, KCNC1, SPAM1, ANKRD42-DT, COX10, CDHR5, CCL14,
TMEM179, ERAP2, HYAL2, PPCS, LCE1E, KATNAL2, CKB, STOML2, IL22RA1, OR8B4, ERO1B, GOLT1A, LCE4A, TLR10, FAM9A, TMEM38A, FDXACB1, OR10Q1, ELP2, MAGEA12, CSAG1, CABLES1, SLC6A7, TBC1D10B, TUBB,
ACHE, SLC39A2, MYLK2, SLC22A7, CNKSR3, CD5L, ADGRG7, S100A3, SMIM36, STIMATE, STIMATE-MUSTN1, OR7G1, ITGB1, PIKFYVE, BCAS1, MAGEA11, FIBCD1, PRKCQ, MYOZ3, ZNF85, KIRREL1, PHGDH, CKMT2, NDST1, SPATC1,
ODF2, HADHB, CYP4F12, INMT, OR13J1, AACS, N4BP1, ACSL6, ZNF865, SOX10, SARM1, TPPP2, FAM3D, INTS5, SLC38A10, EDARADD, KRABD4, MUSK, MIXL1, RBM14-RBM4, DGCR2, CCDC70, PRPF31, BLVRB, EVA1A,
FKBP14, SLC19A1, ZNF839, RSAD1, CRHBP, ACCSL, ARMCX1, TSC1, HLA-DQA1, NMT2, CEP70, EPHA1, CDK15, CXCR1, GPN3, ENTREP1, SLC7A4, LAMA4, ZSCAN5B, ACADM, CYP19A1, CRIPTO3, TOM1, FFAR2, PRDM2,
LAMTOR2, TMOD1, CD207, CALN1, ATP2B4, TNNI3, OCSTAMP, RSAD2, XAGE5, LETM1, MOGS, KRTAP9-6, PIGQ, NHLRC4, AGAP5, KRTAP12-4, ZNF133, IQCF5, RNASE12, APOBEC3G, SLC39A1, SLC17A4, MINDY4, ANLN, FAM135A,
MOSMO, OR52B2, ANO7, SBDS, ADD3, SETMAR, SHTN1, EIF5AL1, HTRA2, COXFA4, IRF7, ALPL, ZFP3, RCOR3, NAGLU, ZNF177, HMOX2, COL25A1, NTNG2, GALNT12, MEAK7, STK16, LPP, MSRB2, CARD10,
HBD, TOMM40, GLTPD2, TTF2, FAM234A, PPP1R27, THOC7, PSMA3, MT1F, PMS2, AIMP2, ART5, CT45A5, TMEM236, RLBP1, ART3, ANKRD33B, GTF2IRD2B, COA8, ISCA2, RAD9B, ARHGAP29, TBC1D7, PXMP4, SLC5A9,
CCND2, SALL4, SLC41A3, GTF2F1, CNOT6, CCT3, KPTN, PRDM13, RERE, TBC1D3L, DNAAF3, LRRC28, PADI2, RALGPS2, NLRP3, OGDHL, NKD2, TSPAN10, TANK, CARD14, FBXO6, RBM39, GPR107, CD320, E2F8,
UROS, BCCIP, NUDT19, RNF167, ABHD16B, AKAIN1, ABCC10, EML2, TBC1D3, ARAF, BPNT1, WDR48, USP48, HINT3, PXMP2, FBXL8, HGFAC, MOG, GEMIN7, XBP1, CLEC19A, PJA1, RLF, PGAP6, ALKBH7,
RBBP8, TSPAN4, CMTM7, MAK16, SLC25A41, TMEM147, PRR15, PEDS1, OIT3, MEN1, FASTKD1, ARID3C, PABIR2, H3-3A, ACKR3, TSC2, DAPK2, PCID2, OR6V1, RIPOR1, CREM, ALDOC, MARCHF10, PYURF, PIGY,
EDDM3B, ENTPD6, BORCS7, DUOXA1, CCDC17, CEBPZOS, DKC1, SPTBN2, TOP6BL, PPRC1, KRTAP5-11, COQ3, PLAAT2, CARNMT1, DNAAF2, FASTK, SCN3B, NQO1, MATN3, RFPL1, OSBPL7, LCP2, LCE2A, MAGEB17, TXNDC2,
RBBP6, TSKS, CCNL2, PMPCB, TBC1D3K, SLC28A1, SLC7A6, GLIPR2, CPA4, DDX56, AP2A2, ZNF628, MYOZ1, EPHX3, MAGEA3, PHGR1, TRIM29, MRGPRD, DLL1, CPED1, LAG3, TBC1D3E, SIRPA, MPP2, ANAPC4,
PLPP2, CYB5B, PALLD, BRAT1, MGRN1, MAP1S, NME6, SAMD4A, ACOT8, ACSM1, GAL3ST3, RASD2, DESI2, APLP2, RCN3, PRELID1, ITGAE, MIA3, MTMR1, MAPK1, GJA8, ATAD1, FOXN4, CYP1A1, PHKB,
GBA1, SDC4, SRMS, AIFM2, ZNHIT1, NPPC, PRR7, H2AJ, ALKAL1, OR2S2, HYCC1, TMEM276-ZFTRAF1, MYCBP2, TMEM233, HPX, IL5RA, PLAU, CLEC17A, VSIG8, ANO8, ZBTB34, UTP11, PNISR, UVSSA, CARD11,
GPC3, BPIFB6, DHX30, H2AC4, SPSB1, ANKRD35, CRYGN, ISCA1, NTPCR, GPR35, CSHL1, ITLN2, ECD, ATP5MF, ATP5MF-PTCD1, NUBP2, ZMYND15, ARHGEF7, ZNF493, FBL, NUP133, CYP26A1, FGFR3, MTOR, NR2C2AP,
RNF148, GPIHBP1, WDR45B, RPL3, MYD88, PITRM1, SEZ6L2, APOBEC3B, UBB, PADI3, EGLN3, FSD1, VPREB3, NBPF11, ZNF700, CRIP2, AKAP14, ADPRM, UBAP2L, AHRR, TRIM25, LOC102724652, OR8B12, MLST8, SEC14L4,
SNX4, B4GALNT2, CLN5, COX6B2, EFNB1, IL1RAP, FTCD, BOLL, SLC36A3, EID3, NDUFA6, KLHL30, ZNF713, DCT, DGKA, AQP2, S100PBP, VAMP7, PIMREG, YOD1, UBL5, MDM2, ITIH3, GUCA1B, NOTCH3,
TG, ZNF689, SH2D3C, CPOX, C1D, TARP, ZNF572, GPX8, CGB8, CGB3, GAS2L3, EPN2, TPGS2, HIGD2A, NOP16, PRKDC, MCM4, GPR25, CCDC74B, PSMD9, PARP2, HORMAD2, ARHGEF5, TRMT61A, CHORDC1,
TRMT13, TRMT44, RAB1B, CEACAM18, CKM, CD68, SLC7A6OS, PRMT7, HSD17B11, MRPL33, DEK, NCAN, WFDC1, RNF125, CAPN8, KRTAP9-2, PNMA8A, COMT, CALHM2, IFNL2, TAB3, EDC4, TMEM217, EI24, EHMT2,
SLC16A5, CD177, IL27, MRPL20, SPNS2, PAPLN, PI16, LSM12, EMC3, MAPRE2, KIRREL2, NLE1, TNFSF12, TRAPPC14, IQCF6, RHBDL3, PIP4P2, TEX30, TTC36, CFAP418, SLN, MXD3, FSCN3, DGAT2, ADIRF,
STMN1, FAM90A26, PPARGC1A, TKFC, DEFA4, NWD1, H2AB2, BCL11B, AOPEP, CDRT15, HECA, DPH7, DNTTIP1, DNALI1, FAM193A, BTNL3, NCCRP1, GPRIN1, PLIN1, B3GNT4, CEP85, LY75-CD302, NR0B1, LSP1, LRFN3,
GPR179, SPDYE11, PDZD4, POLM, GET3, DPYSL4, POLGARF, RSPH6A, VWC2, NPPB, AP5S1, P3R3URF, LNCEGFL7OS, PIP5K1C, UBXN6, TTLL1, IL34, SLC33A2, CORO7-PAM16, ZNF41, DEXI, RORA, TMEM234, SLC2A4, ABCF1,
STK11, SLC25A45, ZNF470, OR1K1, MMACHC, MTRFR, SH3BP2, CDPF1, LILRA6, TSC22D2, ORAI2, STOM, PTPN11, SAPCD1, TEX35, SFXN3, DLC1, KCTD13, CALR3, ST3GAL5, CCDC69, SERPINE1, HOOK1, TOX4, P4HA2,
TIPE2, ZNF543, HUS1, NQO2, PPAN-P2RY11, RAB25, DEFB136, TBC1D13, SCO2, LHFPL7, ZNF250, SUN1, CDH23, GALT, TVP23C-CDRT4, CHIC2, NOMO3, NEU2, IFT22, NPIPA8, GOLGA8J, SPIB, ASMT, DGCR6L, OVCA2,
PIK3AP1, PKP4, IBTK, CISD3, NDRG2, SPDYE2B, SPDYE1, SPDYE2, RAD54L, RIOX1, FRMD8, RABEPK, ZER1, CUL9, IL10, RELL2, COL18A1, KYAT1, SACK1C, CRIPT, URGCP-MRPS24, CDK3, TM7SF2, GGTLC1, CDC42SE1,
GNB2, EPAS1, LARGE2, SPINT2, SPDYE18, SEC24C, SIRT7, KBTBD8, ENDOU, RMND5A, CNOT9, LLGL1, MINDY1, PRUNE1, TCTA, GPHN, BPIFB4, LIF, ZNF296, MPG, APOC3, REC8, GBA3, TCF7L2, GLRX2,
SEC22B, CYP2C19, TAAR5, NXPH4, LTBR, CEACAM19, USP32, JTB, FABP1, TINAG, SOFU1, MTCH2, SLC30A4, OR11H6, DYSF, SMAD4, PCDHB7, MROH7, GMNN, BAZ1B, OR4F29, OR4F21, OR4F16, OR2AG2, MYORG,
MRPL41, MED27, LNX1, KMT5A, BHMT, NSFL1C, SIRPB2, MAGEA9, SRL, PECR, SLC4A3, FNDC1, OR5B3, TMEM205, CTTNBP2, ZFP92, ETDB, PEF1, PNLIPRP1, SPACA7, FXR2, SSH2, LOXL2, RBKS, MFSD2B,
EIF4E, LDB3, POU1F1, MCPH1, ZCCHC17, SNRNP40, MTA1, FOXR1, GOLGA4, CYP4F11, SERPINB8, PRELID3B, ATP4B, OR1S2, ATG9B, RFX3, KYNU, PCDHGB1, PRR20E, LAYN, ACTR6, UBXN10, LRRC47, DUOXA2, ZBTB12,
OR51F1, CMTM2, EPS8L3, NR5A1, LGALS16, PRAMEF26, RIMOC1, TMEM8B, MYPOP, TMEM79, PPP1R16B, FGF10, IGFN1, SLC25A31, GXYLT1, PHF12, BMF, TMPRSS13, BLOC1S5, PDZK1IP1, ATP5F1E, CSGALNACT1, APCS, CFAP141, CRHR2,
SFT2D3, ACD, PSME1, MFGE8, PRSS16, PARVB, QDPR, RGL4, TIA1, ZNF605, CHFR, COX11, STXBP4, ADCK5, CCDC154, CATSPER2, APOE, SPTSSA, ERVFRD-1, MAP7D1, KLHL10, PRRT2, MAGEA6, CIZ1, ERVMER34-1,
SPAG17, SLC29A3, BAZ2B, GALNT3, TRAPPC3, SWI5, PRSS3, TNS1, TBC1D25, ROMO1, HIP1R, SYNE3, IFNGR1, ATP13A4, DENND10, TC2N, OR5D18, PHKG1, VNN1, CTNNA1, INSL3, CCDC146, CFAP20DC, GNRHR, CEACAM21,
CALML3, TRPM5, BRD8, CAMK1, TPCN1, DRC10, SEMA4G, LDLRAD2, SHBG, ANKRD13A, FOXP3, CCIN, KANK2, MFSD2A, AKR1C4, UQCRB, LYSMD4, OR52K2, PANK2, SHOX2, MAGEB6B, AMBRA1, IL23A, TMEM202, SGSH,
CLEC18A, MAGEB1, TRMT2A, S100A1, COXFA4L2, ADGRV1, UTS2, ZNF501, ADTRP, FASTKD5, VPS39, USP6, VASP, GJB6, SMAP1, LIAT1, RAI1, NEMF, NOL12, UQCC1, PAGE4, MAF1, SMIM33, PTGR1, LOXL4,
DEFA1B, DEFA3, DEFA1, CALHM3, MAPK8IP1, ZNF816-ZNF321P, PRAMEF14, DLST, NDUFB8, SLC9C2, SACM1L, KCNAB2, SDR39U1, OAZ2, LGALS9C, FMOD, SLC26A9, DHRS1, NOP9, GNL3, LDHB, TMC8, ZNF665, NAT8, FHIT,
FERRY3, MAGEA2, OGA, SMOC2, CCL3L3, CORO1B, WDR25, JAGN1, PCYT2, NRN1, CNTRL, CFAP44, AGMAT, CRTC3, NOSTRIN, TRUB1, ADPGK, RPS6, MAST4, STON1-GTF2A1L, CD7, SLC2A12, SNRPA1, DCAF7, IL11RA,
PRAMEF13, LONP2, SLC39A6, FAM237A, KDM2A, VILL, UROD, CLINT1, TMEM26, ZNF583, PEX12, APOC1, SCAPER, TMEM67, BRD10, NUP188, CCL3, RELA, GNA14, FGD2, XTBD1, SLC35G2, STPG3, SSU72L4, TP53,
PM20D1, SRCAP, IFITM2, TNPO2, ZNF692, BTBD17, ABHD13, VAMP1, NYNRIN, GGCX, ZNF606-AS1, LGALS13, FOXM1, TULP3, SVOPL, PRSS50, THOC3, HASPIN, MYF6, SP140, TM2D1, ANKRD18B, SIGLEC11, SPMAP2L, MUC3B,
KLK12, ARAP2, NEK6, IFRD1, MRPS25, AADACL3, FGFR4, LCE1A, UHMK1, SPATA1, ENPP6, TUBAL3, CYP4B1, CRYAB, SCAMP1, UGGT2, CSF2, CDCA3, PEX6, IFI27, RABEP1, PTP4A3, SPATA7, IL24, MYBPHL,
SMURF1, DLK1, EPPK1, U2AF1L4, PSENEN, GRIN2C, POLD1, DUSP29, KRTAP19-7, CIMIP2C, MIX23, SRPK1, PACRG, KRTAP10-2, UCKL1, DUXA, COMTD1, ZNFX1, UPF3A, OR1E1, POM121C, OR10G2, STAMBPL1, MANBAL, SLC25A11,
GLYR1, GABRP, TGFBR3L, LILRA1, SPEM1, PDGFRA, GM2A, WASF1, CDC40, CMTR1, KRT5, F5, UBE2G2, SGPP1, DSG2, LOC107985101, LPXN, RNF135, MTPAP, IER2, STX10, CHRNA2, RUNDC3B, NOBOX, SEMA3F,
ATP5PB, PUF60, C1RL, NRN1L, AKR1C1, RTCA, PRTFDC1, GUCY2D, RAD51AP1, ST14, FAM131C, VN1R4, GOLPH3, WFDC13, SPAG8, PTMS, LRTM2, MT1H, KNOP1, CD300LF, OGG1, ZNF724, HSPB7, ENTHD1, SPATA17,
CSH2, CSH1, BRCA2, ZAR1L, ABCA7, CARD19, KRTAP13-2, C2CD4B, POM121, GPM6B, XYLT1, GPR61, MFN2, VWA2, COX7A2, DRD5, GNL3L, OR2A4, RCAN2, YWHAQ, SLC10A5, CNN1, LDAH, YIPF2, TIMM29,
STAP1, PDE5A, FAM240B, SEC16B, ADAMTS12, DCDC2B, TMEM150C, SLC25A2, USP17L7, SNAP25, RTN4, XPO1, CDRT15L2, CADM4, OR5D14, LPIN3, PNLIPRP2, UGT1A3, ADGRG5, F8, SYNGR3, CALML4, ASB4, CHRNA4, NAPEPLD,
KLK11, ABI2, MEX3B, ADGRA1, TFF3, SDHD, TIMM8B, OR52H1, DOCK5, GCSAML, ANKRD40CL, NEB, CLDN2, CCDC61, PRKN, EIF3D, TMEM213, ZNF708, EIF3A, SPAG6, ATP6V1B1, SELENOK, HRNR, FLAD1, TAS2R40,
CCM2L, OPN1LW, MAGEB16, RAB1A, LILRB4, UGT1A7, PABPC5, CLDN15, COQ8A, MFNG, ZNF440, PAEP, SRP19, AASDHPPT, ZNF672, HPCA, SMOC1, TEKT5, AGGF1, VPREB1, PDE2A, GAL3ST1, TRIM49, FGF17, CHRNB2,
GIMAP1-GIMAP5, RNF123, TAMALIN, OAS1, PEDS1-UBE2V1, KDM5D, SLC25A13, CD27, TACR2, CRACR2B, SFXN5, DHX35, LY6G5C, TTLL3, PLEKHB1, LRRFIP1, MUC22, TFR2, H1-0, NANP, BCKDK, TMEM60, ITIH1, HOXC10, CASS4,
PCDHB11, SEC63, DDX18, CHCHD3, LY6G6F, AKAP5, ZNF728, ASF1B, GLYAT, DEFB121, COL16A1, BATF, OVOL1, LMF2, CDIPT, BSDC1, MTRF1L, UAP1, TAS2R31, S100A5, SERPINA3, CCNB3, NAPB, ZNF616, FOS,
SLC14A1, RIN1, RAX2, STOX1, KAT8, CFAP65, CYCS, GOT2, GRIN2D, DCLRE1A, NHLRC2, TCAIM, GOLGA6C, TMEM238L, ABCG4, NT5C, DAO, TLN2, NIPAL2, CCDC86, ADCY5, CSDC2, HTR1F, GGTLC2, PROM2,
ZDHHC13, TBC1D3B, RETNLB, TMEM31, RBM47, MAP4K3, FAM185A, SENP5, SLC23A3, ADH7, AMIGO3, PRTN3, ARPC1B, QRFP, NVL, POLH, TUBA4A, PAQR8, TAS2R46, USP50, CUL2, SBF2, GARIN5B, FAM53C, SYNM,
IFT20, UMODL1, PRPF38B, AKR7L, SMYD1, TRIM21, PTPRZ1, OR2T4, FOXD2, CSNK2A2, CLEC18B, SMARCA5, CAND2, UGT2A1, GLE1, TMEM182, SLC67A2, ZSCAN5A, CHRNA3, MT3, UVRAG, SYN3, TIMM44, MARCHF4, REC114,
ULK2, SEC31B, KCTD17, TXNDC11, LIPE, FST, SIAH1, IL17RD, CTSL, ETV5, HLA-DMB, ZNF737, HBZ, LEFTY1, ANKK1, CT47C1, SLC10A3, CLCN2, TOR4A, VWC2L, ZNF592, GGCT, NR1I3, INTS3, THYN1,
SPATA31F3, CD33, PMEPA1, PTER, PCDHB16, ECSCR, GLB1L, POLR1B, LRRC15, DNPEP, ZNF148, NFATC3, PGAP4, PNN, BPIFB3, NPTX1, SLC16A12, RAB33B, TRIM58, CREB3L3, NLRP12, ZNF195, TESK1, MVK, TRPM1,
SLC9B1, SNRNP70, OR4K3, LTBP3, PDHX, KLF17, STARD8, PAPOLB, LHX4, SLC51B, MMRN2, BCR, PHC2, XPNPEP3, MXI1, FOLR3, GYG2, SRP14, AKT1, NEUROG2, KLHDC8B, HOOK2, CIMAP1B, P2RX3, SERPINF1,
ARG2, LAMP1, UGT1A9, MYH3, DEFB105B, PIGG, ZNF721, MAGEC1, SMIM24, MATCAP1, SPPL2A, EIF4EBP3, PGGHG, HDGFL1, FIBP, OR6T1, GTPBP3, HAUS1, ATP5F1A, FCHO2, NDUFA2, OR2B6, STX18, TP53TG5, PDPK1,
KRT80, NSD1, RAB24, RLIG1, APLP1, LCE1B, POTEB, CETP, UGT1A10, TESC, B4GALNT4, LBP, PGM3, MOB1B, ADPRHL1, BCAP31, MS4A12, CCL1, TMEM106A, GPRIN3, CAMK2A, GPR160, SMCP, BCL2L13, ZNF429,
GNG14, CRIP3, APOF, PSMC3IP, PRSS55, ITGA8, TTYH3, FAM156B, MIDN, AKR1B10, TLCD1, GH2, SFRP2, KIF1C, HTR7, CTAG1A, LONRF1, IDH3G, GPR42, ANKHD1-EIF4EBP3, NUP62, SLC22A25, OR2AE1, BOK, CTNNAL1,
RDH5, ATAD3B, GDPD2, TMEM102, SMPD1, SPRYD7, MYL5, UBP1, IWS1, TYW5, SPC24, HADHA, PNPT1, ERCC8, NDUFAF2, OR10AC1, ZBTB38, TAS2R3, TSSC4, MAGEB6, TRIM38, PRPS2, PSMA7, CD164, WNT10A

Link: https://ncbi.nlm.nih.gov/gene/6257
